Organism: Homo sapiens
Source: miEAA, GO Annotations indirect mature

microRNAs (217):
hsa-miR-4709-3p, hsa-miR-3609, hsa-miR-519e-5p, hsa-miR-548s, hsa-miR-6078, hsa-miR-98-5p, hsa-miR-4704-3p, hsa-miR-4651, hsa-let-7i-5p, hsa-let-7d-5p, hsa-miR-25-5p, hsa-miR-942-5p, hsa-miR-122-5p, hsa-miR-4701-5p, hsa-miR-548as-3p, hsa-miR-608, hsa-miR-508-3p, hsa-miR-543, hsa-miR-4260, hsa-miR-6499-5p, hsa-miR-4712-5p, hsa-miR-4505, hsa-miR-9-5p, hsa-miR-3123, hsa-miR-433-3p,
hsa-miR-4435, hsa-miR-183-5p, hsa-miR-361-5p, hsa-miR-6832-5p, hsa-miR-3689a-5p, hsa-miR-19b-2-5p, hsa-miR-4445-5p, hsa-miR-3154, hsa-miR-1272, hsa-miR-3117-5p, hsa-miR-548bb-3p, hsa-miR-379-5p, hsa-miR-499b-3p, hsa-miR-449b-5p, hsa-miR-34a-5p, hsa-miR-876-3p, hsa-miR-661, hsa-miR-3927-3p, hsa-miR-200a-5p, hsa-miR-766-3p, hsa-miR-4678, hsa-miR-519d-5p, hsa-miR-548h-3p, hsa-miR-19a-5p, hsa-miR-1247-3p,
hsa-miR-192-5p, hsa-miR-449a, hsa-miR-30e-3p, hsa-miR-3659, hsa-miR-6773-5p, hsa-miR-2052, hsa-miR-6819-5p, hsa-miR-450a-2-3p, hsa-miR-4688, hsa-miR-3944-5p, hsa-miR-200a-3p, hsa-miR-8073, hsa-miR-423-5p, hsa-miR-4755-3p, hsa-miR-6890-5p, hsa-miR-221-5p, hsa-miR-107, hsa-miR-5572, hsa-miR-6776-5p, hsa-miR-450a-1-3p, hsa-miR-4726-5p, hsa-miR-5589-5p, hsa-miR-4640-5p, hsa-miR-1827, hsa-miR-1180-3p,
hsa-miR-26b-5p, hsa-miR-3120-5p, hsa-miR-5787, hsa-miR-889-5p, hsa-miR-374c-3p, hsa-miR-4470, hsa-miR-25-3p, hsa-miR-191-5p, hsa-miR-7515, hsa-miR-485-5p, hsa-miR-6512-3p, hsa-miR-4668-5p, hsa-miR-3913-5p, hsa-miR-17-3p, hsa-miR-92b-3p, hsa-miR-3187-3p, hsa-miR-367-3p, hsa-miR-6794-5p, hsa-miR-6848-3p, hsa-miR-545-3p, hsa-miR-4679, hsa-miR-7-2-3p, hsa-miR-4661-3p, hsa-miR-3065-5p, hsa-miR-3184-5p,
hsa-miR-514a-3p, hsa-miR-4701-3p, hsa-miR-6855-5p, hsa-miR-770-5p, hsa-miR-21-5p, hsa-miR-6737-5p, hsa-miR-6842-3p, hsa-miR-508-5p, hsa-miR-4451, hsa-miR-6508-3p, hsa-miR-34c-5p, hsa-miR-6736-5p, hsa-miR-7162-3p, hsa-miR-335-5p, hsa-miR-6747-5p, hsa-miR-4458, hsa-miR-3178, hsa-miR-4716-3p, hsa-miR-494-3p, hsa-miR-6742-3p, hsa-miR-30a-3p, hsa-miR-219a-5p, hsa-miR-877-3p, hsa-miR-658, hsa-miR-6758-3p,
hsa-miR-514b-3p, hsa-miR-30d-3p, hsa-miR-7112-5p, hsa-miR-6884-5p, hsa-miR-215-5p, hsa-miR-548ah-5p, hsa-miR-202-3p, hsa-miR-4761-5p, hsa-miR-200b-5p, hsa-miR-548au-3p, hsa-miR-3121-5p, hsa-miR-647, hsa-miR-3689e, hsa-miR-550b-2-5p, hsa-miR-6131, hsa-miR-3124-3p, hsa-miR-548d-3p, hsa-miR-887-3p, hsa-miR-651-5p, hsa-miR-3170, hsa-let-7c-5p, hsa-miR-6757-3p, hsa-let-7g-5p, hsa-miR-4500, hsa-miR-6744-3p,
hsa-miR-6843-3p, hsa-miR-6724-5p, hsa-miR-6849-3p, hsa-miR-4284, hsa-let-7e-5p, hsa-miR-1227-3p, hsa-miR-542-3p, hsa-miR-548ac, hsa-miR-24-3p, hsa-miR-499a-3p, hsa-miR-3663-5p, hsa-miR-141-3p, hsa-miR-4781-3p, hsa-miR-6743-5p, hsa-miR-6850-3p, hsa-miR-6760-5p, hsa-miR-3662, hsa-miR-103a-3p, hsa-let-7f-5p, hsa-miR-6831-5p, hsa-miR-7-1-3p, hsa-miR-7703, hsa-miR-331-5p, hsa-miR-3176, hsa-miR-4664-5p,
hsa-miR-6720-5p, hsa-miR-588, hsa-miR-625-5p, hsa-miR-1252-3p, hsa-miR-3922-3p, hsa-miR-6873-3p, hsa-miR-363-3p, hsa-miR-3122, hsa-miR-92a-3p, hsa-miR-1262, hsa-miR-4782-3p, hsa-miR-486-3p, hsa-miR-3689f, hsa-let-7b-5p, hsa-miR-5695, hsa-miR-4757-5p, hsa-miR-3074-3p, hsa-miR-4650-3p, hsa-miR-3529-3p, hsa-miR-4325, hsa-miR-342-5p, hsa-miR-6812-5p, hsa-miR-887-5p, hsa-miR-544b, hsa-miR-19b-1-5p,
hsa-miR-3689b-5p, hsa-let-7a-5p, hsa-miR-548z, hsa-miR-203b-3p, hsa-miR-6878-3p, hsa-miR-6755-5p, hsa-miR-3925-5p, hsa-miR-3148, hsa-miR-3652, hsa-miR-6766-3p, hsa-miR-144-5p, hsa-miR-32-5p, hsa-miR-3529-5p, hsa-miR-515-5p, hsa-miR-3924, hsa-miR-6513-5p, hsa-miR-4430

microRNA set: atrial septum development (GO:0003283)
